Compound: 1,4-bis(malimido)xylene
Species: Homo sapiens
Database: DSigDB
Evidence: ChEMBL activity

Targets (1):
- MGLL (monoglyceride lipase)
